microRNA set: AMPD2
Species: Homo sapiens
Database: miEAA, NPInter mature

microRNAs (15):
hsa-miR-6884-5p, hsa-miR-1538, hsa-miR-573, hsa-miR-196b-3p, hsa-miR-4283, hsa-miR-331-3p, hsa-miR-4270, hsa-miR-339-5p, hsa-miR-665, hsa-miR-196a-3p, hsa-miR-486-3p, hsa-miR-2276-3p, hsa-miR-182-3p, hsa-miR-485-3p, hsa-miR-3190-5p
